# myosin II filament

Organism: Mus musculus
Source: Gene Ontology annotations
Aspect: cellular component
Evidence codes: IEA electronic annotation; ISO sequence orthology

A bipolar filament composed of myosin II molecules.

Genes annotated directly (3):
- Myh10 (myosin, heavy polypeptide 10, non-muscle): located in, IEA; ISO
- Myh9 (myosin, heavy polypeptide 9, non-muscle): located in, IEA; ISO
- Myh14 (myosin, heavy polypeptide 14): located in, IEA; ISO

Identifier: GO:0097513
Parent terms: is a myosin filament
